Organism: Mus musculus
Source: Mouse Genome Informatics, Mammalian Phenotype annotations of single-gene genotypes
Further genes annotated only to more specific terms: 566

Genes whose perturbation gives this phenotype (30):
- Cd79a (CD79A antigen (immunoglobulin-associated alpha)): Cd79a<tm5.1Cgn>/Cd79a<tm5.1Cgn> PMID:17420268
- Igh-J (immunoglobulin heavy chain, joining region): Igh-J<tm1Aigl>/Igh-J<+> PMID:9653093
- Xrcc6 (X-ray repair cross complementing 6): Xrcc6<tm1Fwa>/Xrcc6<tm1Fwa> PMID:9390689
- Bcl2l11 (BCL2 like 11): Bcl2l11<tm1.1Ast>/Bcl2l11<tm1.1Ast> PMID:18299399
- Elmo1 (engulfment and cell motility 1): Elmo1<M4Btlr>/Elmo1<M4Btlr>
- Sash3 (SAM and SH3 domain containing 3): Sash3<tm1Hlz>/Sash3<tm1Hlz> PMID:16227612
- Rag2 (recombination activating gene 2): Rag2<tm1Fwa>/Rag2<tm1Fwa> PMID:11751756
- Pfdn1 (prefoldin 1): Pfdn1<Gt(GTR1.3)1Rul>/Pfdn1<Gt(GTR1.3)1Rul> PMID:18566413
- Parl (presenilin associated, rhomboid-like): Parl<tm1.1Bdes>/Parl<tm1.1Bdes> PMID:16839884
- Cd81 (CD81 antigen): Cd81<tm1Geha>/Cd81<tm1Geha> PMID:9380722; Cd81<tm1Lvy>/Cd81<tm1Lvy> PMID:9126932
- Cd3e (CD3 antigen, epsilon polypeptide): Cd3e<tm1Mal>/Cd3e<tm1Mal> PMID:11751756
- Fcmr (Fc fragment of IgM receptor): Fcmr<tm1Ohno>/Fcmr<tm1Ohno> PMID:22984178
- Tcf12 (transcription factor 12): Tcf12<m4Btlr>/Tcf12<m4Btlr>
- Copa (coatomer protein complex subunit alpha): Copa<tm1.1Shum>/Copa<+> PMID:32198142
- Lyn (Lyn proto-oncogene, Src family tyrosine kinase): Lyn<mld4>/Lyn<mld4> PMID:19201855; Lyn<tm1Ard>/Lyn<tm1Ard> PMID:19201855
- Cyld (CYLD lysine 63 deubiquitinase): Cyld<tm1.1Awai>/Cyld<tm1.1Awai> PMID:17923499
- Ptpn22 (protein tyrosine phosphatase, non-receptor type 22 (lymphoid)): Ptpn22<tm1.1Draw>/Ptpn22<tm1.1Draw> PMID:23619366; Ptpn22<tm1.1Draw>/Ptpn22<+> PMID:23619366
- Igll1 (immunoglobulin lambda-like polypeptide 1): Igll1<tm1Cgn>/Igll1<tm1Cgn> PMID:1591779
- Fas (Fas cell surface death receptor): Fas<lpr>/Fas<lpr> PMID:762500
- Magt1 (magnesium transporter 1): Magt1<Gt(IST13422E1)Tigm>/Y PMID:29581357
- Adgrg3 (adhesion G protein-coupled receptor G3): Adgrg3<tm1Zgwg>/Adgrg3<tm1Zgwg> PMID:24113187
- Igh (immunoglobulin heavy chain complex): Igh<tm1.2Rsky>/Igh<tm1.2Rsky> PMID:17420268; Igh<tm1Rbr>/Igh<+> PMID:12668643; Igh<tm1Leck>/Igh<+> PMID:19114667; 3 more
- Ncoa3 (nuclear receptor coactivator 3): Ncoa3<tm1Jxu>/Ncoa3<tm1Jxu> PMID:16675958
- B3gnt5 (UDP-GlcNAc:betaGal beta-1,3-N-acetylglucosaminyltransferase 5): B3gnt5<tm1Nari>/B3gnt5<tm1Nari> PMID:20547865
- Jak3 (Janus kinase 3): Jak3<tm1Ljb>/Jak3<tm1Ljb> PMID:7481767
- Ebf1 (early B cell factor 1): Ebf1<tm1Rug>/Ebf1<tm1Rug> PMID:7542362
- Cd83 (CD83 antigen): Cd83<anu>/Cd83<anu>
- Flt3 (FMS-like tyrosine kinase 3): Flt3<tm2.1Dosm>/Flt3<+> PMID:24255108
- Cd36 (CD36 molecule): Cd36<tm1Mfe>/Cd36<tm1Mfe> PMID:18097024
- Bmf (BCL2 modifying factor): Bmf<tm1.1Ast>/Bmf<tm1.1Ast> PMID:18299399

Phenotype: abnormal B cell morphology
any structural anomaly of lymphocytes that expresses membrane-bound immunoglobulin complexes in the mature form, and differentiate into antibody-secreting plasma cells and memory cells upon interaction with antigen; B cells are the primary lymphocyte responsible for humoral immunity, and are most effective against extracellular pathogens
Identifier: MP:0004939
Synonyms: abnormal B lymphocyte morphology; abnormal B-cell morphology
Parent terms: is a abnormal lymphocyte morphology
Child terms with annotated genes: abnormal B cell differentiation (286); abnormal pre-B cell morphology (96); abnormal plasma cell morphology (77); abnormal B cell number (526); abnormal mature B cell morphology (239)
